antennal basiconic sensillum ab8
Drosophila melanogaster, Alliance of Genome Resources curated wild-type expression

Small antennal basiconic sensillum innervated by the dendrites of two olfactory receptor neurons, expressing Or43b and Or9a (Couto et al., 2005; Grabe et al., 2016).

Identifier: FBbt:00067008
Parent terms: is a small basiconic sensillum of antennal segment 3

Genes expressed here (2):
- Obp28a (Odorant-binding protein 28a): (adult stage, RNA in situ) PMID:27845621
- Or43b (Odorant receptor 43b): (adult stage, in situ reporter) PMID:16139208; (adult stage, in situ reporter) PMID:27845621; 1 more
